Organism: Drosophila melanogaster
Source: Gene Ontology annotations
Aspect: molecular function
Evidence codes: IDA direct assay

Genes annotated directly (1):
- Den1: enables, IDA PMID:18782863; IDA PMID:21145488

GO term: cysteine-type deNEDDylase activity
An thiol-dependent isopeptidase activity that cleaves NEDD8 from a target protein to which it is conjugated.
Identifier: GO:0140757
Parent terms: is a cysteine-type peptidase activity; is a deNEDDylase activity
